Signature: Viral_Stoff-Khalili06_7genes
Species: Homo sapiens
Database: GeneSigDB
Description: Table 2 Descriptive microarray results of apoptosis genes common to human and mouse liver tissue slices that were downregulated after infection with Adnull or AdDelta24 Only genes with >2-fold change were considered to be modulated. NC means no change.
Tissue: Viral
Study organism: Human
Platform: multiple platforms
Source paper: PMID 16410819, Table21

Genes (7):
- SGPL1 (sphingosine-1-phosphate lyase 1)
- DNASE2 (deoxyribonuclease 2, lysosomal)
- PDCD4 (programmed cell death 4)
- EI24 (EI24 autophagy associated transmembrane protein)
- ELOVL2 (ELOVL fatty acid elongase 2)
- GAS2 (growth arrest specific 2)
- PECR (peroxisomal trans-2-enoyl-CoA reductase)
